Organism: Mus musculus
Source: miEAA, miRBase Family precursor

microRNAs (3):
mmu-mir-196b mmu-mir-196a-1 mmu-mir-196a-2

microRNA set: mir-196
